Organism: Homo sapiens
Source: UniBind robust binding sites (part 10 of 10)
Method: ChIP-seq peaks with a well-placed motif match, within 1000 bases of a transcription start site; from most of the collection's experiments

Genes with a site, most supported first, continued:
ZNF711, SATL1, ENSG00000271457, PABPC5, PABPC5-AS1, ENSG00000289479, DIAPH2-AS1, TNMD, XKRX, CENPI, DRP2, RAB40AL, ENSG00000224632, BEX2, LL0XNC01-250H12.3, RIPPLY1, KRT18P49, FRMPD3, NLRP3P1, COL4A6, RTL9, CHRDL1, CAPN6, RNA5SP512, ENSG00000271421,
ENSG00000220541, PLS3, PLS3-AS1, ZCCHC12, COBLP1, LONRF3, SLC25A5, SLC25A5-AS1, NKRF, ENSG00000289864, RHOXF1P1, RNU7-68P, ENSG00000237828, THOC2, ENSG00000237331, RNU6-122P, ENSG00000237426, ENSG00000234564, ENSG00000213489, LOC100129947, LOC105373334, ENSG00000238040, UTP14A, BCORL1, ELF4,
AIFM1, AL139234.1, ENSG00000232787, FRMD7, ENSG00000225949, RNU6-203P, ENSG00000224908, RPL21P133, PABIR3, PABIR2, AL136169.1, WDR4P1, ENSG00000237833, FHL1, LINC00892, SNORD61, RN7SL325P, ATP11C, CXorf66, MAGEC3, LOC392555, LOC100420228, MAGEC2, AC239727.1, MIR513A2,
IDS, NOL11P1, XRCC6P2, RPL19P21, RNA5SP525, MAGEA10, ENSG00000231937, LOC100533997, GABRQ, LOC124905237, PNMA5, PNMA6F, ZFP92, DUSP9, RPL18AP16, RN7SL687P, PNCK, ABCD1, BCAP31, AVPR2, NAA10, TKTL1, AC245140.1, RN7SL697P, F8,
CMC4, BRCC3, MTCP1, VBP1, TRPC6P1, ENSG00000270726, AC010737.1, ENSG00000233699, ELOCP4, ENSG00000270570, ENSG00000271309, ENSG00000271365, ENSG00000114374, ENSG00000286009, ENSG00000228411, TMSB4Y, ENSG00000290853, ENSG00000228518, TTTY14, ENSG00000232634, ENSG00000183146, ENSG00000229416, ENSG00000259247

Transcription factor: TCF4 (transcription factor 4)
